# absent prechordal mesoderm

Organism: Mus musculus
Source: Mouse Genome Informatics, Mammalian Phenotype annotations of single-gene genotypes

absence of or failure to form the area of axial mesoderm that develops into the prechordal plate

Genes whose perturbation gives this phenotype (3):
- Lhx1 (LIM homeobox protein 1): Lhx1<tm1Bhr>/Lhx1<tm1Bhr> PMID:7700351
- Otx2 (orthodenticle homeobox 2): Otx2<tm1Sla>/Otx2<tm1Sla> PMID:8565836
- Foxh1 (forkhead box H1): Foxh1<tm1Jlw>/Foxh1<tm1Jlw> PMID:11358869

Identifier: MP:0012276
Parent terms: is a abnormal prechordal mesoderm morphology
